# lactoperoxidase activity

Organism: Danio rerio
Source: Gene Ontology annotations
Aspect: molecular function
Evidence codes: IEA electronic annotation

Catalysis of the reaction: 2 a phenolic donor + H2O2 = 2 a phenolic radical donor + 2 H2O.

Genes annotated directly (1):
- mpx (myeloid-specific peroxidase): enables, IEA

Identifier: GO:0140825
Parent terms: is a peroxidase activity
